Compound: NIP
Species: Homo sapiens
Database: Probes & Drugs

Targets (5):
- ADRB1 (adrenoceptor beta 1): biochemical pActivity 7.7
- ADRB2 (adrenoceptor beta 2): biochemical pActivity 7.7
- ADRB3 (adrenoceptor beta 3): biochemical pActivity 7.7
- CYP2D6 (cytochrome P450 family 2 subfamily D member 6 (gene/pseudogene)): biochemical pActivity 4.75
- HTR1A (5-hydroxytryptamine receptor 1A): biochemical pActivity 6.77
